amide transmembrane transporter activity
Homo sapiens, Harmonizome dataset GO Molecular Function Annotations 2015

Enables the directed movement of an amide, any compound containing one, two, or three acyl groups attached to a nitrogen atom, from one side of the membrane to the other. (Gene Ontology, GO_0042887)

Link: http://amigo.geneontology.org/amigo/term/GO:0042887
Set type: molecular function

Genes (15):
ABCB9, AQP10, AQP3, AQP7, AQP9, CDH17, SLC14A1, SLC14A2, SLC15A1, SLC15A2, SLC38A3, SLC38A7, TAP1, TAP2, TAPBP
